GO term: aspartate transmembrane transport
Species: Candida albicans SC5314
Database: Gene Ontology annotations
Description: The process in which aspartate is transported across a lipid bilayer, from one side of a membrane to the other.
Identifier: GO:0015810
Parent terms: is a amino acid transmembrane transport; is a C4-dicarboxylate transport; is a acidic amino acid transport; is a nitrogen compound transport; is a carboxylic acid transmembrane transport
Aspect: biological process
Evidence codes: IBA biological aspect of ancestor

Genes annotated directly (2):
- AGC1 (amino acid transporter): involved in, IBA
- CAALFM_CR05480WA (mitochondrial 2-oxodicarboxylate carrier): involved in, IBA
